Organism: Homo sapiens
Source: DisGeNET, curated associations
Class: Disease or Syndrome

Associated genes (22):
- MT-ND5 (mitochondrially encoded NADH dehydrogenase 5): score 0.78; CTD, ORPHANET, UNIPROT; 5 papers
- MT-ND1 (mitochondrially encoded NADH dehydrogenase 1): score 0.74; CTD, ORPHANET, UNIPROT; 2 papers
- MT-ND6 (mitochondrially encoded NADH dehydrogenase 6): score 0.71; CTD, ORPHANET, UNIPROT; 1 papers
- MT-TS1 (mitochondrially encoded tRNA serine 1 (UCN)): score 0.61; CTD, ORPHANET; 1 papers
- MT-TW (mitochondrially encoded tRNA tryptophan): score 0.61; CTD, ORPHANET; 1 papers
- MT-CO1 (mitochondrially encoded cytochrome c oxidase I): score 0.60; CTD, ORPHANET; 2 papers
- MT-TF (mitochondrially encoded tRNA phenylalanine): score 0.60; CTD, ORPHANET; 1 papers
- MT-TQ (mitochondrially encoded tRNA glutamine): score 0.60; CTD, ORPHANET; 0 papers
- MT-CO2 (mitochondrially encoded cytochrome c oxidase II): score 0.52; CTD, ORPHANET; 1 papers
- MT-CO3 (mitochondrially encoded cytochrome c oxidase III): score 0.51; CTD, ORPHANET; 1 papers
- MT-ND4 (mitochondrially encoded NADH dehydrogenase 4): score 0.50; ORPHANET, UNIPROT; 1 papers
- MT-TL1 (mitochondrially encoded tRNA leucine 1 (UUA/G)): score 0.50; CTD; 2 papers
- MT-TS2 (mitochondrially encoded tRNA serine 2 (AGU/C)): score 0.50; CTD, ORPHANET; 1 papers
- MT-TC (mitochondrially encoded tRNA cysteine): score 0.40; CTD; 0 papers
- MT-TH (mitochondrially encoded tRNA histidine): score 0.40; ORPHANET; 2 papers
- MT-TK (mitochondrially encoded tRNA lysine): score 0.40; CTD; 0 papers
- MT-TV (mitochondrially encoded tRNA valine): score 0.40; CTD; 0 papers
- MT-CYB (mitochondrially encoded cytochrome b): score 0.31; CTD; 0 papers
- SOD2 (superoxide dismutase 2): score 0.31; CTD; 1 papers
- IL1A (interleukin 1 alpha): score 0.30; CTD; 1 papers
- IL1B (interleukin 1 beta): score 0.30; CTD; 1 papers
- SOD1 (superoxide dismutase 1): score 0.30; CTD; 1 papers

Disease: MELAS Syndrome
UMLS: C0162671
